GW835314X
Homo sapiens, Probes & Drugs

Targets (17):
- TGFBR2 (transforming growth factor beta receptor 2): inhibitor; biochemical pActivity 6.83
- GAK (cyclin G associated kinase): inhibitor; biochemical pActivity 6.82
- TGFBR1 (transforming growth factor beta receptor 1): inhibitor; biochemical pActivity 8.74; cellular pActivity 7.72
- SIK3 (SIK family kinase 3): inhibitor; biochemical pActivity 5.74
- NQO2 (N-ribosyldihydronicotinamide:quinone dehydrogenase 2): inhibitor; biochemical pActivity 6.75
- RIPK2 (receptor interacting serine/threonine kinase 2): inhibitor; biochemical pActivity 6.66
- MAPK9 (mitogen-activated protein kinase 9): inhibitor; biochemical pActivity 5.69
- PRKD3 (protein kinase D3): inhibitor; biochemical pActivity 7.28
- MAPK10 (mitogen-activated protein kinase 10): inhibitor; biochemical pActivity 5.85
- ACVR1B (activin A receptor type 1B): inhibitor; biochemical pActivity 8.41; cellular pActivity 7.34
- PRKD2 (protein kinase D2): inhibitor; biochemical pActivity 7.26
- STK16 (serine/threonine kinase 16): inhibitor; biochemical pActivity 5.76
- BCR (BCR activator of RhoGEF and GTPase): inhibitor; biochemical pActivity 6.17
- MAP3K20 (mitogen-activated protein kinase kinase kinase 20): inhibitor; biochemical pActivity 5.74
- PRKD1 (protein kinase D1): inhibitor; biochemical pActivity 6.79
- TNIK (TRAF2 and NCK interacting kinase): inhibitor; biochemical pActivity 6.17
- PIK3CD (phosphatidylinositol-4,5-bisphosphate 3-kinase catalytic subunit delta): inhibitor; biochemical pActivity 6.84
